Organism: Mus musculus
Source: miEAA, GO Annotations indirect mature

microRNAs (14):
- mmu-miR-1192
- mmu-miR-124-3p
- mmu-miR-125b-5p
- mmu-miR-17-5p
- mmu-miR-181a-5p
- mmu-miR-301b-3p
- mmu-miR-3065-5p
- mmu-miR-30e-5p
- mmu-miR-324-3p
- mmu-miR-340-5p
- mmu-miR-34b-5p
- mmu-miR-425-5p
- mmu-miR-495-3p
- mmu-miR-9-5p

microRNA set: intracellular mRNA localization (GO:0008298)
